NAV3
Homo sapiens, miEAA, miRTarBase mature

microRNAs (2):
hsa-miR-21-5p, hsa-miR-29a-3p
